Organism: Homo sapiens
Source: DisGeNET, all sources
Class: Disease or Syndrome

Score 0.3 or more (4):
- EDA (ectodysplasin A)
- EDARADD (EDAR associated via death domain)
- EDAR (ectodysplasin A receptor)
- EDA2R (ectodysplasin A2 receptor)

Score 0.1 to 0.3 (2):
TRAF6, IKBKG

Score below 0.1, mostly text-mined (39):
TNF HAND2 GJB6 WNT10A NFKBIA CD38 FN1 XIST LEF1 ACACA FAS CDC42 CTNNB1 EFNB1 EGFR ELANE G6PD GFI1 GH1 IFNG IFNGR1 KRT19 LTB PGK1 PGK1P1
PKP1 PTGS2 RAC1 STAT1 TNFRSF1A CXCR4 NR4A3 MADCAM1 BMS1 TAB2 TNFRSF13B GOLPH3 ORAI1 KDF1

Disease: Christ-Siemens-Touraine syndrome
UMLS: C0162359
